Relations of Saccharomyces cerevisiae ACO1 in curated interaction databases, through Pathway Commons

ACO1 interacts with ADH2 (IntAct) [PMID 22034500]; ADH3 (IntAct) [PMID 16429126, 22034500]; ALG12 (IntAct) [PMID 16429126]; BAT1 (IntAct/BioGRID) [PMID 22034500, 26659116]; BAT2 (IntAct) [PMID 16554755, 22034500]; CCR4 (BioGRID) [PMID 29158339]; CCT2 (IntAct) [PMID 19536198]; CCT8 (IntAct) [PMID 16429126]; CMD1 (IntAct/BioGRID) [PMID 16554755]; COQ9 (BioGRID) [PMID 28539364]; COX20 (BioGRID) [PMID 27550809]; DNM1 (IntAct) [PMID 16429126]; ENO1 (IntAct) [PMID 22034500]; FPR1 (IntAct) [PMID 11805837]; HEM1 (IntAct) [PMID 22034500]; IDH1 (IntAct) [PMID 22034500]; IDH2 (IntAct) [PMID 22034500]; LEU1 (IntAct) [PMID 22034500]; MDH1 (IntAct) [PMID 16429126, 22034500]; MLC1 (IntAct/BioGRID) [PMID 16554755]; MRM1 (IntAct) [PMID 22034500]; MRP1 (IntAct) [PMID 22034500]; MRPL15 (IntAct) [PMID 22034500]; MRPL17 (IntAct) [PMID 22034500]; MRPL23 (IntAct) [PMID 22034500].
ACO1 interacts with MRPL28 (IntAct) [PMID 22034500]; MRPL3 (IntAct) [PMID 22034500]; MRPL35 (IntAct) [PMID 22034500]; MRPL49 (IntAct) [PMID 22034500]; MRPL51 (IntAct) [PMID 22034500]; MRPS35 (IntAct) [PMID 22034500]; MRPS9 (IntAct) [PMID 22034500]; MSS51 (BioGRID) [PMID 27030670]; NAB2 (BioGRID) [PMID 19840948]; NFU1 (BioGRID) [PMID 27532773]; PEX7 (IntAct) [PMID 11805837]; PGK1 (IntAct) [PMID 22034500]; RAD51 (IntAct) [PMID 16429126]; RFC4 (IntAct/BioGRID) [PMID 11805837]; RPL13A (IntAct) [PMID 22034500]; RPL32 (IntAct) [PMID 22034500]; RPS5 (IntAct) [PMID 22034500]; RRP12 (IntAct) [PMID 16554755]; SDH1 (IntAct) [PMID 22034500]; SSA1 (IntAct) [PMID 19536198]; SSA2 (IntAct) [PMID 19536198, 22034500]; TIF1 (IntAct) [PMID 22034500]; TOP1 (IntAct/BioGRID) [PMID 11805837]; TPI1 (IntAct) [PMID 22034500].